Transcription factor: SHOX (SHOX homeobox)
Species: Homo sapiens
Database: ChEA3 tissue library, adipose
Content: genes co-expressed with the factor in samples of this tissue

Co-expressed genes (300):
RP4-569D19.5, RPS2P45, KIAA1210, RP11-93O17.2, RP11-473P24.2, PCNX2, PAK3, RP11-628J14.1, RAD51C, HMGN1P14, GJD2, LLNLF-187D8.1, RIPPLY3, UBTFL9, MARVELD3, RP11-334E6.2, ZNF578, CELF4, RPS3AP46, SPATA17, PCDHB1, ZNF66, MS4A10, ZNF527, GPR35,
SPATA4, CNKSR2, RP11-350G24.2, TOX4, FAM234B, RP11-480O10.2, RP11-43P5.1, AC091493.1, PCDHB9, CDH7, ERCC4, ZNF284, ZNF70, ASB15, GPR85, STRIP2, CD47, SDC3, GRM3, BCDIN3D, SLITRK5, FGF18, TRIM72, RAD52, CTD-2062F14.2,
COA6, CCNI2, CELF5, KXD1, GDPGP1, RPGRIP1, PRRT2, LRRC4C, PGBD4, RP5-994D16.11, AFMID, SYT14, ZNF100, SYT12, PARD6B, KCNJ3, ZNF280B, CPEB1, CTSLP2, SLC15A1, HNF1B, CDC42SE1, ZNF414, GBP1P1, CFAP157,
ELAVL3, DNMT3A, CTD-2369P2.10, RP11-38O23.4, PIGX, MIR1915HG, ADH6, AC073055.2, ANKS1B, SKIDA1, PPM1N, MPZL3, CYCSP35, PITX1, TIAL1, DCLRE1C, ALG14, SHISA2, LANCL3, HEPACAM, SLC60A2P1, B3GAT2, RSRC1, CNR2, STK31,
KCNMB4, CPNE5, RND2, MYO15A, MOGAT3, LRRC37A, PPIL6, TNFRSF13C, TIMM50, MYOG, ZNF570, GABBR2, RUNX3, SLC30A7, FAM110B, GINS4, FGF8, ZNF268, AMER3, PDGFA, CACNA1A, C16orf54, CCR4, CDKL1, BTBD9,
RNASEH2B, SLX4IP, GPATCH2, U2AF1L4, EMX2, ZNF688, WNT3, MMACHC, LRRC69, SENP2, KBTBD7, OSBPL6, SLC26A4, MIA2, INTS6, ZSWIM1, CEP41, SLC25A48, NUDT6, CYP1A2, VRK3, RIC3, SRCIN1, SRSF6, HINFP,
ZNF333, SUZ12P1, PPIAL4G, METTL2A, ZNF652, MIMS1, EFR3B, KCNMB1, MYO3B, AC000367.1, ONECUT2, SLC41A2, ZNF836, GRIN2A, TRIM41, NMD3, SHROOM1, DPP6, DPF3, FAM76A, PCSK6, HAUS5, WDR31, NPFFR1, MEMO1,
TRIM59, ANK3, SCUBE1, ZBTB20, SLC3A1, SYCP3, CD3G, ARID3A, MARVELD2, RP11-354K4.1, NTNG1, IL5RA, PTGIR, OCLN, KAT7, RP11-217O12.1, SAMD12, KAT8, RBM41, ZNG1E, PDZD7, TBC1D7, TBR1, FAM110D, CHST5,
MRPS23, EYA1, BTBD7P1, RP11-229P13.2, RP11-617J18.1, ZNF546, PRRG3, WDR36, NPAS3, MTHFD2P1, MAFF, SERAC1, GCNT4, ZDHHC2, MIXL1, SCYL3, EPPK1, NCALD, BMPR1B, RAB12, PXMP4, RP11-113I24.1, TTC39C, EGLN3, SFI1,
DCUN1D3, PPARA, PAX1, COMMD4, APOBEC3D, ZNF286B, RP11-503N18.5, METTL9, AL513523.1, AL513523.2, SULT1A1, SLC17A8, TNFSF13B, PLCE1, RBM23, EEF1A1P14, HACE1, KLLN, MIR9-1HG, PCDH17, ATP1B2, PIAS2, ADRB1, CEBPZOS, GPR157,
EFCAB11, LIPH, PIGR, VDAC1P8, CACNG2, FANK1, TRIM38, PRKN, CNNM2, ARL4A, PRLHR, ADNP, CD226, HDAC9, DNASE1, CDIN1, CAMK2B, HSPA1B, FBXO21, PRCP, BROX, FBXL17, MS4A2, PDE11A, PLEKHA3,
RAD54L2, PCDHA5, PAX5, SLC14A1, ZNF506, CENPQ, ACVR2A, NCAM1, TMEM144, ARHGAP44, TMPRSS3, TTLL5, KCNJ15, AHDC1, SLC35F1, DLX6, KICS2, STAG2, ETFBKMT, KCNJ2, GCM1, MYO9A, IFT88, SAG, ACVR2B
